Compound: Dilantin sodium
Species: Homo sapiens
Database: DSigDB
Evidence: approved drug, PubChem bioassay activity

Targets (1):
- CTDSP1 (CTD small phosphatase 1)
